spinal cord disease
Drosophila melanogaster, Alliance of Genome Resources disease annotations

Pathologic conditions which feature SPINAL CORD damage or dysfunction, including disorders involving the meninges and perimeningeal spaces surrounding the spinal cord. Traumatic injuries, vascular diseases, infections, and inflammatory/autoimmune processes may affect the spinal cord.

Identifier: DOID:319
Synonyms: Myelopathies; Myelopathy; spinal cord diseases; Spinal Cord Disorder; spinal cord disorders
Parent terms: is a central nervous system disease
Child terms with annotated genes: myelomeningocele (1); spinal muscular atrophy (45); Stiff-Person syndrome (3); myelitis (24); syringomyelia (1); amyotrophic lateral sclerosis (105); Spinal Cord Neoplasms (3); primary cerebellar degeneration (148)
Evidence codes: IEA electronic annotation

Associated genes (169):
- Pten: marker via orthology, IEA based on Pten (Rno)
- CG4461: marker via orthology, IEA based on Hspb1 (Rno)
- Gapdh1: implicated via orthology, IEA based on Gapdh (Rno)
- hop: implicated via orthology, IEA based on Jak2 (Rno)
- Dcp-1: implicated via orthology, IEA based on Casp3 (Rno)
- Sod1: implicated via orthology, IEA based on SOD1 (Hsa)
- Try29F: marker via orthology, IEA based on KLK6 (Hsa)
- Tengl4: marker via orthology, IEA based on Endog (Rno)
- Akt: marker via orthology, IEA based on Akt1 (Rno)
- dl: implicated via orthology, IEA based on Rela (Rno)
- Drip: marker via orthology, IEA based on Aqp1 (Rno), Aqp4 (Rno)
- Irk3: marker via orthology, IEA based on Kcnj10 (Rno)
- Smurf: marker via orthology, IEA based on Smurf1 (Rno)
- fra: marker via orthology, IEA based on Dcc (Rno)
- Fadd: marker via orthology, IEA based on Fadd (Rno)
- Spn28F: implicated via orthology, IEA based on SERPINC1 (Hsa)
- Eglp2: marker via orthology, IEA based on Aqp1 (Rno), Aqp4 (Rno)
- Rrp1: marker via orthology, IEA based on Apex1 (Rno)
- Eph: implicated via orthology, IEA based on Epha4 (Rno), Epha7 (Rno); IEA based on Ephb2 (Rno) | marker via orthology, IEA based on Epha3 (Rno), Epha4 (Rno), Ephb2 (Rno)
- Eglp3 (Entomoglyceroporin 3): marker via orthology, IEA based on Aqp1 (Rno), Aqp4 (Rno)
- Ephrin: marker via orthology, IEA based on Efnb2 (Rno)
- tefu: marker via orthology, IEA based on Atm (Rno)
- TkR99D: implicated via orthology, IEA based on Tacr1 (Rno)
- Klp68D: marker via orthology, IEA based on Kif3b (Rno)
- CG9010 (uncharacterized protein): implicated via orthology, IEA based on Gapdh (Rno)
- Jra: implicated via orthology, IEA based on Jun (Rno)
- Cdk8: marker via orthology, IEA based on Cdk19 (Rno)
- CycD: marker via orthology, IEA based on Ccnd3 (Rno)
- FoxP (Forkhead box P): marker via orthology, IEA based on Foxp3 (Rno)
- Cdc42: marker via orthology, IEA based on Cdc42 (Rno)
- Eglp4: marker via orthology, IEA based on Aqp1 (Rno), Aqp4 (Rno)
- Parp1: marker via orthology, IEA based on Parp1 (Rno)
- Nos: marker via orthology, IEA based on Nos1 (Rno), Nos2 (Rno), Nos3 (Rno) | implicated via orthology, IEA based on Nos1 (Rno)
- mTor: implicated via orthology, IEA based on Mtor (Rno)
- LRP1: implicated via orthology, IEA based on Lrp1 (Rno)
- oxt: implicated via orthology, IEA based on Xylt1 (Rno)
- Spn27A: implicated via orthology, IEA based on SERPINC1 (Hsa)
- srl: implicated via orthology, IEA based on Ppargc1a (Rno)
- Rho1: marker via orthology, IEA based on Rhoa (Rno)
- Sod3: implicated via orthology, IEA based on SOD1 (Hsa)
- endos: marker via orthology, IEA based on Ensa (Rno)
- Tengl1: marker via orthology, IEA based on Endog (Rno)
- RyR: implicated via orthology, IEA based on Ryr1 (Rno)
- PPP1R15: marker via orthology, IEA based on Ppp1r15a (Rno)
- BNIP3: marker via orthology, IEA based on Bnip3 (Rno), Bnip3l (Rno)
- Pp1-13C: marker via orthology, IEA based on Ppp1cc (Rno)
- Nrg: marker via orthology, IEA based on Chl1 (Rno)
- Utx: marker via orthology, IEA based on Kdm6b (Rno)
- Dsp1: marker via orthology, IEA based on Hmgb1 (Rno)
- para: implicated via orthology, IEA based on Scn3a (Rno)
- Eno: marker via orthology, IEA based on Eno2 (Rno)
- sphe: implicated via orthology, IEA based on Elane (Rno)
- HGTX: implicated via orthology, IEA based on Nkx6-1 (Rno)
- Cortactin: marker via orthology, IEA based on Cttn (Rno)
- Got2: marker via orthology, IEA based on Got2 (Rno)
- sli: marker via orthology, IEA based on Slit2 (Rno)
- Toll-9: marker via orthology, IEA based on Tlr2 (Rno)
- cnc: implicated via orthology, IEA based on Nfe2l2 (Rno)
- gb: marker via orthology, IEA based on Slc7a5 (Rno)
- Tl: marker via orthology, IEA based on Tlr2 (Rno)
- Fis1: marker via orthology, IEA based on Fis1 (Rno)
- AnxB10: marker via orthology, IEA based on Anxa5 (Rno)
- dnc: marker via orthology, IEA based on Pde4d (Rno)
- Mapmodulin: marker via orthology, IEA based on Anp32b (Rno)
- AnxB9: marker via orthology, IEA based on Anxa5 (Rno)
- cn: marker via orthology, IEA based on Kmo (Rno)
- Atg6: marker via orthology, IEA based on Becn1 (Rno)
- CG34355: implicated via orthology, IEA based on THBD (Hsa)
- Pxd: marker via orthology, IEA based on Mpo (Rno)
- htl (heartless): marker via orthology, IEA based on Fgfr2 (Rno)
- Pp1alpha-96A: marker via orthology, IEA based on Ppp1cc (Rno)
- Tengl2: marker via orthology, IEA based on Endog (Rno)
- dpp: implicated via orthology, IEA based on BMP4 (Hsa), Bmp2 (Rno), Bmp4 (Rno)
- mnd: marker via orthology, IEA based on Slc7a5 (Rno)
- Ptp99A: marker via orthology, IEA based on Ptprz1 (Rno)
- fzo: marker via orthology, IEA based on Mfn2 (Rno)
- Ac3: marker via orthology, IEA based on Adcy3 (Rno)
- Eglp1: marker via orthology, IEA based on Aqp4 (Rno)
- CG32374: marker via orthology, IEA based on Klk6 (Rno)
- CG31954: marker via orthology, IEA based on KLK6 (Hsa)
- CG8299: marker via orthology, IEA based on KLK6 (Hsa), Klk6 (Rno)
- ry: marker via orthology, IEA based on Xdh (Rno)
- Spn31A: implicated via orthology, IEA based on SERPINC1 (Hsa)
- eEF5: marker via orthology, IEA based on Eif5a (Rno)
- CycH: marker via orthology, IEA based on Ccnh (Rno)
- Spn43Aa: implicated via orthology, IEA based on SERPINC1 (Hsa)
- Spn28B: implicated via orthology, IEA based on SERPINC1 (Hsa)
- Cdk1: marker via orthology, IEA based on Cdk1 (Rno)
- p53: marker via orthology, IEA based on Tp53 (Rno)
- cact (cactus): marker via orthology, IEA based on Nfkbia (Rno)
- Gapdh2: implicated via orthology, IEA based on Gapdh (Rno)
- Dif: implicated via orthology, IEA based on Rela (Rno)
- CalpB: implicated via orthology, IEA based on Capn1 (Rno)
- robo1: marker via orthology, IEA based on Robo1 (Rno)
- futsch: marker via orthology, IEA based on Map1b (Rno)
- Vhl: implicated via orthology, IEA based on Vhl (Rno)
- Spn28Da: implicated via orthology, IEA based on SERPINC1 (Hsa)
- Atg7: marker via orthology, IEA based on Atg7 (Rno)
- CG3328: implicated via orthology, IEA based on Myrf (Rno)
- Tbp: marker via orthology, IEA based on Tbp (Rno)
- Hasp: marker via orthology, IEA based on Cr2 (Rno)
- nec: implicated via orthology, IEA based on SERPINC1 (Hsa)
- Sur: implicated via orthology, IEA based on Abcc8 (Rno) | marker via orthology, IEA based on ABCC8 (Hsa), Abcc8 (Rno)
- cd: marker via orthology, IEA based on Mpo (Rno)
- Tehao: marker via orthology, IEA based on Tlr2 (Rno)
- dap: implicated via orthology, IEA based on Cdkn1b (Rno)
- knk (knickkopf): implicated via orthology, IEA based on THBD (Hsa)
- Prip: marker via orthology, IEA based on Aqp1 (Rno)
- CG13133: marker via orthology, IEA based on Hspb1 (Rno)
- sima: marker via orthology, IEA based on Hif1a (Rno)
- AdoR: marker via orthology, IEA based on Adora1 (Rno), Adora2a (Rno) | implicated via orthology, IEA based on Adora1 (Rno)
- JhI-21: marker via orthology, IEA based on Slc7a5 (Rno)
- fw: marker via orthology, IEA based on Cr2 (Rno)
- arr: marker via orthology, IEA based on Lrp5 (Rno)
- hh: implicated via orthology, IEA based on Shh (Rno)
- Hsp83: marker via orthology, IEA based on Hsp90ab1 (Rno)
- Gprk2: marker via orthology, IEA based on Grk6 (Rno)
- CG32376: marker via orthology, IEA based on Klk6 (Rno)
- Spn47C: implicated via orthology, IEA based on SERPINC1 (Hsa)
- sta (stubarista): marker via orthology, IEA based on Rpsa (Rno)
- Fkbp12: implicated via orthology, IEA based on Fkbp1b (Rno)
- nmo: marker via orthology, IEA based on Nlk (Rno)
- emc: marker via orthology, IEA based on Id1 (Rno), Id2 (Rno), Id3 (Rno)
- Atg5: marker via orthology, IEA based on Atg5 (Rno)
- Pvr: marker via orthology, IEA based on Flt1 (Rno), Kdr (Rno)
- Pp1-87B: marker via orthology, IEA based on Ppp1cc (Rno)
- Pp1-Y2: marker via orthology, IEA based on Ppp1cc (Rno)
- CG17239: marker via orthology, IEA based on Klk6 (Rno)
- vtd: marker via orthology, IEA based on Rad21 (Rno)
- CalpA: implicated via orthology, IEA based on Capn1 (Rno)
- Marf: marker via orthology, IEA based on Mfn1 (Rno), Mfn2 (Rno)
- Spn28Db: implicated via orthology, IEA based on SERPINC1 (Hsa)
- Drice: implicated via orthology, IEA based on Casp3 (Rno)
- TrpA1: marker via orthology, IEA based on Trpa1 (Rno)
- sr: marker via orthology, IEA based on Egr1 (Rno)
- cysu: marker via orthology, IEA based on Mpo (Rno)
- robo3: marker via orthology, IEA based on Robo1 (Rno)
- Ork1: implicated via orthology, IEA based on Kcnk2 (Rno)
- Hmgs: marker via orthology, IEA based on Hmgcs1 (Rno)
- Decay: implicated via orthology, IEA based on Casp3 (Rno)
- cpb: marker via orthology, IEA based on Capzb (Rno)
- sina: implicated via orthology, IEA based on Siah1 (Rno)
- Dop1R2: marker via orthology, IEA based on Adra1a (Rno)
- Ho: marker via orthology, IEA based on Hmox1 (Rno)
- Top2: marker via orthology, IEA based on Top2a (Rno)
- foxo: marker via orthology, IEA based on Foxo3 (Rno)
- CycE: marker via orthology, IEA based on Ccne1 (Rno)
- CG14507: marker via orthology, IEA based on Pla2g2a (Rno)
- vn: implicated via orthology, IEA based on Nrg1 (Rno)
- Atg1: marker via orthology, IEA based on Ulk1 (Rno)
- Spn88Ea: implicated via orthology, IEA based on SERPINC1 (Hsa)
- Spn38F: implicated via orthology, IEA based on SERPINC1 (Hsa)
- Dark: marker via orthology, IEA based on Apaf1 (Rno)
- Egfr: implicated via orthology, IEA based on Egfr (Rno) | marker via orthology, IEA based on Egfr (Rno), Erbb3 (Rno)
- kon: implicated via orthology, IEA based on Cspg4 (Rno) | marker via orthology, IEA based on CSPG4 (Hsa)
- Spn88Eb: implicated via orthology, IEA based on SERPINC1 (Hsa)
- btl: marker via orthology, IEA based on Fgfr2 (Rno)
- D: marker via orthology, IEA based on Sox2 (Rno)
- Tengl3: marker via orthology, IEA based on Endog (Rno)
- AnxB11: marker via orthology, IEA based on Anxa5 (Rno)
- CG33159: implicated via orthology, IEA based on Elane (Rno)
- Ask1: marker via orthology, IEA based on Map3k5 (Rno)
- SERCA: marker via orthology, IEA based on Atp2a1 (Rno), Atp2a2 (Rno)
- Adar: implicated via orthology, IEA based on Adarb1 (Rno)
- Spn53F (Serpin 53F): implicated via orthology, IEA based on SERPINC1 (Hsa)
- CG32271 (uncharacterized protein): implicated via orthology, IEA based on Elane (Rno)
- Spn42Dd: implicated via orthology, IEA based on SERPINC1 (Hsa)
- mt:ND3: implicated via orthology, IEA based on Mt-nd3 (Rno)
- tau: marker via orthology, IEA based on Mapt (Rno)

Further genes annotated to more specific terms (274):
Cht10, CG10026, Cht8, Got1, CG4975, lt, THG, PNPase, GstO2, MetRS-m, Pld3, CAH9, Nep4, nan, Dred, Itpr, milt, Syb, Eaat1, alphaTub85E, fuss, ABCB7, Top1, IKKepsilon, Glut1,
CG7394, zfh1, MTPAP, snz, Sod2, L2HGDH, Hexo1, mt:ND1, Cht5, slo, Gfat2, Setx, Wwox, msi, XRCC1, Als2, E(bx), STUB1, Eip78C, Hsp67Bc, Sodh1, Idgf4, Coa7, Dab, Dhc64C,
CG13531, PMCA, Appl, CG43366, Mvl, betaTub85D, Shaw, anne, Raf, Tcs1, Eip75B, Prosbeta6, Lerp, Idgf2, Hsc70-4, CG31008, Coq8, CG3107, Rpt3, EMC1, Sarm, Cht11, TFAM, Eaat2, CAH8,
PDZ-GEF, Ca-alpha1T, CAH6, Idgf1, Gnf1, CAH7, PolE1, CG42674, Nup133, AlaRS-m, Atx2, Girdin, TrpRS, Cht7, tws, Trpm, Smn, CG31007, CG45002, Mfe2, Msp300, Gug, Chchd2, Hexo2, Uba1,
mt:ATPase6, bib, Rbp6, Rtnl1, Nep1, alphaTub84B, Ir25a, fan, CG41099, ref(2)P, alphaTub67C, chic, ATP7, Coq7, Gad1, Ca-Ma2d, Atxn7, Uba5, trv, Sytbeta, rempA, Vmat, Vps13, Camta, alpha-Spec,
LysRS, Nop56, mre11, Idgf3, Asator, Pkc53E, Rox8, CAH5, stj, AsnRS, gkt, niki, Hrb98DE, sqd, PolG2, BicD, mAcon1, AlaRS, Dpp10, Gem2, Vps13D, stol, Hrb87F, Elo68alpha, Hr96,
Cht2, Ufm1, stai, Ccs, mst, Sil1, Idgf5, Cht9, rig, CG7741, CG10555, Ir8a, Prx3, gskt, Ca-beta, Khc, Vap33, Ser, ChT, Rab3, b6, Gem3, alphaTub84D, Nup107, cocoon,
PolG1, ATP8A, Brf, iav, Elo68beta, cac, CG11593, ple, CG14322, LpR2, unc-104, Rpt3R, CG32576, TBPH, LpR1, Gfat1, CG8728, Mtr4, yata, GlyRS, Rpt6, rl, Tg, Rubicon, CG31528,
Spt-I, caz, sgg, ReepA, exex, TER94, betaTub56D, Spn85F, Aptx, beta-Spec, Tcs5, fh, Epg5, Tcs6, mAcon2, ball, Rel, myo, CG7560, Rpt6R, Atx-1, sws, Gdap2, Keap1, Nep2,
FIG4, key, stv, HDAC4, mask, Capr, Rtnl2, Wdr81, Ubqn, pum, DCTN1-p150, InR, Tcs3, wuho, Axs, CHMP2B, cos, unc-13, CAH16, mtDNA-helicase, Afg3l2, Shal, fdl, Cht4, PCNA,
Polr3B, CG14718, Seipin, kug, mrj, l(2)efl, inaC, CG34354, betaTub97EF, Sodh2, elm, Idgf6, PCNA2, zfh2, Delta, scat, PNKP, Coq4, betaTub60D, Vps11, CG3662, mei-41, Syt14, eEF2
